Phosphoenolpyruvate Carboxykinase Deficiency
Homo sapiens, Rat Genome Database disease ontology annotations

Identifier: DOID:9003263
Synonyms: PHOSPHOENOLPYRUVATE CARBOXYKINASE (GTP) DEFICIENCY; Phosphoenolpyruvate carboxykinase-1 (PCK1) deficiency; Phosphoenolpyruvate carboxylase deficiency; Phosphopyruvate carboxylase deficiency
Parent terms: is a carbohydrate metabolic disorder; is a liver disease
Child terms with annotated genes: Phosphoenolpyruvate Carboxykinase Deficiency, Mitochondrial (1); Phosphoenolpyruvate Carboxykinase Deficiency, Cytosolic (1)
Evidence codes: EXP inferred from experiment

Genes annotated directly (1):
- PCK1 (phosphoenolpyruvate carboxykinase 1): EXP from CTD

Further genes annotated to more specific terms (1):
- PCK2 (phosphoenolpyruvate carboxykinase 2, mitochondrial)
